# GO0043619 regulation of transcription from rna polymerase ii promoter in response to oxidative stress

Organism: Homo sapiens
Source: miEAA, miRWalk GO mature

microRNAs (28):
- hsa-let-7b-5p
- hsa-miR-1-3p
- hsa-miR-106b-3p
- hsa-miR-107
- hsa-miR-122-5p
- hsa-miR-124-3p
- hsa-miR-128-3p
- hsa-miR-138-5p
- hsa-miR-148b-3p
- hsa-miR-155-5p
- hsa-miR-16-5p
- hsa-miR-185-5p
- hsa-miR-18a-5p
- hsa-miR-196a-5p
- hsa-miR-199b-5p
- hsa-miR-20a-5p
- hsa-miR-20b-5p
- hsa-miR-26b-5p
- hsa-miR-324-5p
- hsa-miR-335-5p
- hsa-miR-33a-5p
- hsa-miR-424-5p
- hsa-miR-455-3p
- hsa-miR-519c-3p
- hsa-miR-877-3p
- hsa-miR-92a-3p
- hsa-miR-92b-3p
- hsa-miR-93-3p
